ZNF654 (zinc finger protein 654)
Homo sapiens, ChEA3 tissue library, colon

Content: genes co-expressed with the factor in samples of this tissue

Co-expressed genes (300):
UBR3, ZNF292, DPP8, DOP1A, CAPN7, ATP7A, ZNF148, ATAD2B, ZNF800, PKN2, GPATCH2, AP4E1, DCUN1D1, PHIP, KLHL28, CACUL1, CDKAL1, ZNF507, STAU2, FGD4, STAM2, ARID4B, TBCK, PTPN4, BTBD7,
SGMS1, FAM135A, RSBN1L, GPATCH2L, SNAPC3, POU2F1, ARB2A, USP45, TBC1D23, USP53, ZBTB1, RP11-449H3.3, METTL14, SOCS4, SRFBP1, ATXN1, RNF169, NEK1, PJA2, ZNF451, CARMIL1, PIBF1, PIAS1, MED23, POMK,
VPS37A, PIGN, DHX36, PEX13, PHC3, PPP4R3B, STX17, CCDC186, REST, ANKRD13C, CCDC18, RNF14, XRN1, TENT2, LINS1, ZNF484, CNOT4, PRR14L, RPS6KC1, FBXO38, ANKAR, HACE1, NAA30, OXNAD1, TRAF6,
PTER, DCAF10, H2BC4, PBRM1, TAOK3, SNX13, SAR1B, APC, ERCC6, SPRTN, ESCO1, FNDC3B, YES1, CCNT2, NAA16, ATF2, ZFR, BROX, BLZF1, ANKRD26, LTN1, TCF12, YIPF5, SP3, ST7L,
CAMK2D, ZNF254, CCDC7, RABGAP1, MAP4K5, CREBRF, ERI2, SPTLC1, FHIP1A, BAZ2B, TNKS, ZNF407, ZNF644, PHF3, KATNBL1, RBM15, UBA5, ECD, H2BC7, RNPC3, SHOC2, ZNF141, ERCC8, RP11-255H23.2, PRPF40A,
BACH1, ZNF460, AGPS, SF3B1, ZFYVE16, DNM3, TMED5, RP11-244H3.4, TMX1, SCAPER, GRHL2, PIGR, CWF19L2, AFF4, TIGD2, DR1, FPGT, NHLRC2, ELF2, MTHFD2L, HECTD2, TMLHE, POLI, PRORP, FERRY3,
METTL15, ATRX, DDX20, CNST, DIP2B, TRMT13, PLPP6, MFSD8, PTPDC1, PRPF18, EXOC6B, ZNF226, GOLGA5, SLC38A6, IQGAP1, CENPC, ZNRF2, CHM, KPNA1, SEC24B, DENND10, ZNF606, ANKRD17, PPIG, PDSS2,
TC2N, DCAF6, SECISBP2L, ZNF45, H2BC15, PTAR1, MYO9A, NFIB, MTDH, CEP350, AFF1, ARID2, TDRD7, SYAP1, TUT7, ARL5A, PANK3, ISCA1, ZNF721, TTC14, ERCC6L2, SLC35F5, DENND4C, SNX14, TBC1D31,
ZNF181, TAMM41, WAPL, IFT74, RP11-20I23.3, RP11-849H4.2, DTD2, RO60, TRNT1, ZNF649, VPS4B, UBE2L5, GMCL1, ZNF852, TCP11L2, ARID4A, NCOA2, GPHN, COBLL1, SMIM15, NCR3LG1, SACK1B, GOLGB1, DIAPH2, CTPS2,
CCDC91, STX7, MSL2, NR2C1, MAN1A1, SLC30A7, BLTP1, ZNF586, DNAJC15, SCAF8, TTLL5, RP11-717K11.2, ARHGAP5, LRBA, MGA, AC011513.3, ZNF658, CDC37L1, ZCCHC10, YAE1, CDC73, USP38, LONRF3, MTR, ATF1,
DHX35, JAK2, DMXL1, MMAA, ALDH6A1, WRN, UFM1, CWC22, HAUS3, SLC41A2, GCFC2, SLC10A5, CAAP1, RAPGEF6, NBEA, RETREG3, SDCCAG8, ATP11B, MTERF1, NAALADL2, FHIP2A, MON2, NUDT16L2P, AC004980.7, ARAP2,
RB1CC1, FNIP1, TMSB4XP4, ZNHIT6, FSAF1, RFFL, TTC17, COPS5, ZUP1, TTC21B, LMBRD2, RAB33B, PLPBP, CCSER2, GPR34, GANC, VPS50, COMMD10, HCFC2, NR3C2, NEMF, PCM1, TRMT11, CPEB3, TIGAR
